gastrointestinal system disease
Rattus norvegicus, Rat Genome Database disease ontology annotations

A disease of anatomical entity that is located in the gastrointestinal tract.

Identifier: DOID:77
Synonyms: alimentary system disease; Cholera Infantum; digestive system disease; digestive system diseases; digestive system disorder; Functional Gastrointestinal Disorder
Parent terms: is a disease of anatomical entity
Child terms with annotated genes: autoimmune disease of gastrointestinal tract (311); autosomal recessive cutis laxa type IC (1); diarrhea (119); gastroenteritis (483); pancreas disease (2815); hepatobiliary disease (7565); mouth disease (1145); intestinal disease (5210); appendix disease (5); esophageal disease (5815); stomach disease (6642); Gastrointestinal Ulceration, Recurrent, with Dysfunctional Platelets (1); Gastrointestinal Motility Disorders (191); Digestive System Abnormalities (277); Digestive System Neoplasms (11832); INTELLECTUAL DEVELOPMENTAL DISORDER WITH GASTROINTESTINAL DIFFICULTIES AND HIGH PAIN THRESHOLD (1); Kilquist Syndrome (1); Peritoneal Diseases (83); Gastrointestinal Neoplasms (11563); Digestive System Fistula (51); NATURAL KILLER CELL ENTEROPATHY (13); gastrointestinal toxicity (2); Gastrointestinal Hemorrhage (21); Gastrointestinal defects and immunodeficiency syndrome (2)
Further genes annotated only to more specific terms: 12665
Evidence codes: IDA direct assay; IEP expression pattern; ISO sequence orthology

Genes annotated directly (30):
- Abcc2 (ATP binding cassette subfamily C member 2): ISO from CTD PMID:18381794
- Ager (advanced glycosylation end product-specific receptor): IEP PMID:23002359 | treatment, IDA PMID:23002359
- Camk2a (calcium/calmodulin-dependent protein kinase II alpha): ISO from ClinVar PMID:28135719
- Camk2b (calcium/calmodulin-dependent protein kinase II beta): ISO from ClinVar PMID:25741868
- Cck (cholecystokinin): ISO from CTD PMID:7481522
- Cftr (CF transmembrane conductance regulator): onset, ISO PMID:29635781
- Chd8 (chromodomain helicase DNA binding protein 8): ISO from CTD PMID:24998929
- Csf3 (colony stimulating factor 3): ISO from CTD PMID:17047649
- Edn1 (endothelin 1): ISO from CTD PMID:16324314
- Gast (gastrin): ISO from CTD PMID:12729842
- Hnmt (histamine N-methyltransferase): ISO from CTD PMID:33310825
- Igf2 (insulin-like growth factor 2): ISO PMID:16477536
- Keap1 (Kelch-like ECH-associated protein 1): ISO from CTD PMID:20404090
- Mecp2 (methyl CpG binding protein 2): susceptibility, ISO PMID:22331013
- Mthfr (methylenetetrahydrofolate reductase): ISO from CTD PMID:19648163
- Mtr (5-methyltetrahydrofolate-homocysteine methyltransferase): ISO from CTD PMID:19159907
- Mylk (myosin light chain kinase): ISO from CTD PMID:15621374
- Nfe2l2 (NFE2 like bZIP transcription factor 2): ISO from CTD PMID:20404090
- Npsr1 (neuropeptide S receptor 1): ISO PMID:25091462
- Pik3cd (phosphatidylinositol-4,5-bisphosphate 3-kinase, catalytic subunit delta): ISO from ClinVar PMID:28492532
- Pomc (proopiomelanocortin): ISO from CTD PMID:6254450
- Ret (ret proto-oncogene): ISO from ClinVar PMID:25741868
- Slc11a1 (solute carrier family 11 member 1): onset, ISO PMID:29635781
- Slc26a9 (solute carrier family 26 member 9): onset, ISO PMID:29635781
- Slc6a14 (solute carrier family 6 member 14): onset, ISO PMID:29635781
- Slc9a3 (solute carrier family 9 member A3): onset, ISO PMID:29635781
- Tf (transferrin): ISO PMID:23055815
- Tnfrsf1a (TNF receptor superfamily member 1A): ISO from ClinVar PMID:16508982
- Tph2 (tryptophan hydroxylase 2): treatment, ISO PMID:37716030
- Vcam1 (vascular cell adhesion molecule 1): susceptibility, ISO PMID:11361181
